Disease: Micronuclei, Chromosome-Defective
Species: Homo sapiens
Database: Comparative Toxicogenomics Database
Identifier: MESH:D048629

Marker or mechanism genes (25):
- APEX1 (apurinic/apyrimidinic endodeoxyribonuclease 1): PMID 22245109
- AS3MT (arsenite methyltransferase): PMID 24361376
- CDKN2A (cyclin dependent kinase inhibitor 2A): PMID 26410583
- CYP1A1 (cytochrome P450 family 1 subfamily A member 1): PMID 23138419, 38382706
- CYP2E1 (cytochrome P450 family 2 subfamily E member 1): PMID 22156006
- EPHX1 (epoxide hydrolase 1): PMID 22156006
- EPO (erythropoietin): PMID 30944280
- ERCC4 (ERCC excision repair 4, endonuclease catalytic subunit): PMID 21216194, 24036326
- GSTM1 (glutathione S-transferase mu 1): PMID 20951227
- GSTT1 (glutathione S-transferase theta 1): PMID 16702390
- H2AX (H2A.X variant histone): PMID 26651356
- INS (insulin): PMID 27884723, 30266311
- LNCRI (lncRNA radiation induced regulator of PLK1 and RAD51): PMID 29216366
- MGMT (O-6-methylguanine-DNA methyltransferase): PMID 26410583
- POLK (DNA polymerase kappa): PMID 26651356
- PON1 (paraoxonase 1): PMID 26839999
- PPP2R5C (protein phosphatase 2 regulatory subunit B'gamma): PMID 25772433
- RAD51 (RAD51 recombinase): PMID 9885240
- RASSF1 (Ras association domain family member 1): PMID 26410583
- SLC6A3 (solute carrier family 6 member 3): PMID 20875051
- SULT3A1: PMID 25376053
- TNF (tumor necrosis factor): PMID 33961948
- XPA (XPA, DNA damage recognition and repair factor): PMID 21216194, 9885240
- XPC (XPC complex subunit, DNA damage recognition and repair factor): PMID 21216194
- XRCC1 (X-ray repair cross complementing 1): PMID 20223788, 21351625

Therapeutic target genes (4):
- HIF1A (hypoxia inducible factor 1 subunit alpha): PMID 23065176
- NFE2L2 (NFE2 like bZIP transcription factor 2): PMID 27774770
- PPP2R2A (protein phosphatase 2 regulatory subunit Balpha): PMID 25772433
- PPP2R5E (protein phosphatase 2 regulatory subunit B'epsilon): PMID 25772433
